# increased concentration of P-factor in growth medium

Organism: Schizosaccharomyces pombe
Source: PomBase single-locus phenotype annotations

A phenotype in which the concentration of P-factor, the mating pheromone produced by mating type plus cells, released into the growth medium is higher than normal.

Genes whose perturbation gives this phenotype (1):
- sxa2 (serine carboxypeptidase Sxa2): sxa2-563 (partial_amino_acid_deletion, cell growth assay) PMID:7900424

Identifier: FYPO:0000819
Synonyms: increased level of P-factor in growth medium
Parent terms: is a increased concentration of pheromone in growth medium
